Cell type: Oligodendrocyte progenitor cells
Species: Homo sapiens
Database: PanglaoDB
Organ: Brain
Germ layer: Ectoderm

Canonical markers (28):
LHFPL3, PCDH15, OLIG1, CNP, ASCL1, TNR, GPR17, FYN, NNAT, C1QL1, ALDOC, NEU4, ETV5, LAD1, CDO1, GPR37L1, OLIG2, VCAN, NKX6-2, EPN2, CSPG4, SLC25A47, MATN4, CSPG5, PDGFRA,
TMEM100, KCNIP3, SOX10
